# abnormal nuclear fusion during mating

Organism: Schizosaccharomyces pombe
Source: PomBase single-locus phenotype annotations

A cellular process phenotype in which karyogamy involved in conjugation with cellular fusion is abnormal.

Genes whose perturbation gives this phenotype (5):
- akr1 (palmitoyltransferase Akr1): akr1delta (deletion, microscopy) PMID:36650056
- mei2 (RNA-binding protein Mei2): mei2-F644A (amino_acid_mutation, Not assayed or wild type, microscopy) PMID:35512546; mei2delta (deletion, microscopy) PMID:35512546
- sey1 (GTP-binding protein Sey1): sey1delta (deletion, microscopy) PMID:36650056
- tht1 (nuclear membrane protein Tht1): tht1delta (deletion, microscopy) PMID:36650056
- tht2 (karyogamy protein Tht2): tht2delta (deletion, cell growth assay) PMID:16303567

Further genes annotated to more specific terms (10):
- num1 (dynein-anchoring factor Num1)
- shk2 (PAK-like kinase Shk2)
- dhc1 (dynein heavy chain, minus-end directed microtubule motor Dhc1)
- dli1 (meiotic dynein intermediate light chain Dli1/Dil1)
- mal3 (microtubule-binding protein Mal3)
- dlc1 (dynein light chain Dlc1)
- tea2 (kinesin family plus-end directed microtubule motor Tea2)
- fus1 (formin Fus1)
- klp2 (kinesin-14 family minus-end directed microtubule motor Klp2)
- kms1 (protein Kms1)

Identifier: FYPO:0000510
Synonyms: abnormal karyogamy; abnormal karyogamy involved in conjugation with cellular fusion; abnormal nuclear fusion during conjugation
Parent terms: is a abnormal cellular process
Child terms with annotated genes: abolished nuclear fusion during mating (4); delayed onset of nuclear fusion during mating (6); increased duration of nuclear fusion during mating (2)
